Organism: Mus musculus
Source: NCI-Nature Pathway Interaction Database, Enrichment Map gene sets
Note: members projected from human orthologs

Genes (2):
- Aurkb (aurora kinase B)
- Incenp (inner centromere protein)

Pathway: Aurora C signaling
